Organism: Schizosaccharomyces pombe
Source: PomBase single-locus phenotype annotations

Genes whose perturbation gives this phenotype (3):
- dlp1 (decaprenyl diphosphate synthase subunit 2 Dlp1): dlp1delta (deletion, Substance quantification) PMID:14519123
- gcs1 (glutamate-cysteine ligase Gcs1): gcs1delta (deletion, cell growth assay) PMID:24118096; gcs1delta (deletion, cell growth assay) PMID:27005325
- gsa1 (glutathione synthetase large and small subunit Gsa1): gsa1delta (deletion, cell growth assay) PMID:27005325

Phenotype: growth auxotrophic for glutathione
Auxotrophy in which a cell is unable to synthesize glutathione, and therefore requires glutathione in the medium for vegetative cell growth.
Identifier: FYPO:0003270
Synonyms: glutathione auxotrophy; growth auxotrophic for glutathione during vegetative growth
Parent terms: is a auxotrophy
